Disease: Diabetes Mellitus, Congenital Autoimmune
Species: Homo sapiens
Database: Rat Genome Database disease ontology annotations
Identifier: DOID:9001274
Parent terms: is a autoimmune disease; is a diabetes mellitus
Evidence codes: EXP inferred from experiment

Genes annotated directly (1):
- TNFSF8 (TNF superfamily member 8): EXP from CTD PMID:12930356
